Organism: Macaca mulatta
Source: Gene Ontology annotations
Aspect: cellular component
Evidence codes: IBA biological aspect of ancestor; IEA electronic annotation

Genes annotated directly (2):
- DAG1: part of, IBA; IEA
- SGCA (sarcoglycan alpha): part of, IEA

Further genes annotated to more specific terms (5):
- SGCZ (sarcoglycan zeta)
- SGCE (sarcoglycan epsilon)
- SGCG (sarcoglycan gamma)
- SGCD (sarcoglycan delta)
- LRRC66 (leucine rich repeat containing 66)

GO term: dystroglycan complex
A protein complex that includes alpha- and beta-dystroglycan, which are alternative products of the same gene; the laminin-binding component of the dystrophin-associated glycoprotein complex, providing a link between the subsarcolemmal cytoskeleton (in muscle cells) and the extracellular matrix. Alpha-dystroglycan is an extracellular protein binding to alpha-laminin and to beta-dystroglycan; beta-dystroglycan is a transmembrane protein which binds alpha-dystroglycan and dystrophin.
Identifier: GO:0016011
Parent terms: is a plasma membrane protein complex; part of dystrophin-associated glycoprotein complex
Child terms with annotated genes: sarcoglycan complex (6)
